Regulator (lncRNA or gene): HIT000218960
Species: Homo sapiens
Database: LncTarD

Negatively regulated targets (1):
- HMGA2 (high mobility group AT-hook 2): Papillary thyroid carcinoma, cancer progression(+); PMID 27929737
